# RNA polymerase IV transcription regulator complex

Organism: Arabidopsis thaliana
Source: Gene Ontology annotations
Aspect: cellular component
Evidence codes: IBA biological aspect of ancestor; IMP mutant phenotype

A transcription factor complex that acts at a regulatory region of a gene transcribed by RNA polymerase IV.

Genes annotated directly (1):
- DRD1 (SNF2 domain-containing protein / helicase domain-containing protein): part of, IMP PMID:19013275; IBA

Genes annotated directly: part of, IBA (4):
AT3G32330, CHR34, AT3G31900, AT3G32280

Identifier: GO:0090577
Parent terms: is a transcription regulator complex
